GO term: Norrin signaling pathway
Species: Mus musculus
Database: Gene Ontology annotations
Description: The series of molecular signals initiated by binding of the cysteine knot protein Norrin to a Frizzled 4 (Fzd4) family receptor on the surface of the target cell and ending with a change in cell state.
Identifier: GO:0110135
Parent terms: is a cell surface receptor signaling pathway
Aspect: biological process
Evidence codes: IBA biological aspect of ancestor; IDA direct assay; IEA electronic annotation; IMP mutant phenotype; ISO sequence orthology

Genes annotated directly (5):
- Fzd4 (frizzled class receptor 4): involved in, IDA PMID:15035989; IEA; ISO
- Lrp5 (low density lipoprotein receptor-related protein 5): involved in, IDA PMID:15035989; IEA; ISO
- Lrp6 (low density lipoprotein receptor-related protein 6): involved in, IDA PMID:15035989
- Ndp (Norrie disease (pseudoglioma) (human)): involved in, IDA PMID:15035989; IBA; IEA; ISO
- Tspan12 (tetraspanin 12): acts upstream of or within, IMP PMID:30478038
